OMG (Homo sapiens): relations recorded in curated interaction databases

OMG interacts with CTBP2 (BioGRID) [PMID 30585266]; MAPT (IntAct) [PMID 26402096]; NEK4 (IntAct/BioGRID) [PMID 25798074]; PRNP (BioGRID) [PMID 36543142]; RNF123 (BioGRID) [PMID 29676528]; RTN4R (BioGRID) [PMID 12068310]; RTN4RL1 (HPRD) [PMID 12068310].